# magnesium ion binding

Organism: Candida parapsilosis CDC317
Source: Gene Ontology annotations
Aspect: molecular function
Evidence codes: IEA electronic annotation

Binding to a magnesium (Mg) ion.

Genes annotated directly: enables, IEA (41):
- AGM1 (phosphoacetylglucosamine mutase)
- ARO10 (phenylpyruvate decarboxylase)
- CDC19 (pyruvate kinase)
- CPAR2_102700 (uncharacterized protein)
- CPAR2_105400 (putative aminophospholipid-translocating P4-type ATPase)
- CPAR2_207000 (uncharacterized protein)
- CPAR2_210240 (putative acireductone synthase)
- CPAR2_303950 (aminophospholipid-translocating P4-type ATPase)
- CPAR2_304260 (ribose phosphate diphosphokinase subunit)
- CPAR2_400290 (cell proliferation protein)
- CPAR2_401280 (ribose phosphate diphosphokinase subunit)
- CPAR2_403840 (aminophospholipid-translocating P4-type ATPase)
- CPAR2_405780 (alpha-keto acid decarboxylase family protein)
- CPAR2_600280 (RNA-DNA hybrid ribonuclease)
- CPAR2_803510 (inorganic diphosphatase)
- CPAR2_807930 (phosphoribomutase)
- CPAR2_808970 (aminophospholipid-translocating P4-type ATPase)
- DUT1 (bifunctional dITP/dUTP diphosphatase)
- ENO1 (phosphopyruvate hydratase)
- FAS2 (trifunctional fatty acid synthase subunit)
- FRS1 (phenylalanine--tRNA ligase subunit beta)
- HIS1 (ATP phosphoribosyltransferase)
- IDH1 (isocitrate dehydrogenase (NAD(+)))
- IDH2 (isocitrate dehydrogenase (NAD(+)))
- IDP1 (isocitrate dehydrogenase (NADP(+)))
- IDP2 (isocitrate dehydrogenase (NADP(+)))
- ILV2 (acetolactate synthase catalytic subunit)
- IPP1 (inorganic diphosphatase)
- ISN1 (IMP 5'-nucleotidase)
- KEM1 (chromatin-binding exonuclease)
- LEU2 (3-isopropylmalate dehydrogenase)
- LYS12 (homoisocitrate dehydrogenase)
- LYS5 (holo-)
- PDC11 (indolepyruvate decarboxylase 1)
- PGM2 (phosphoglucomutase)
- PPT2 (holo-)
- PRS1 (ribose phosphate diphosphokinase subunit)
- PRS5 (ribose phosphate diphosphokinase subunit)
- THG1 (tRNA guanylyltransferase)
- THI6 (bifunctional hydroxyethylthiazole kinase/thiamine-phosphate diphosphorylase)
- UBA1 (E1 ubiquitin-activating protein)

Identifier: GO:0000287
Synonyms: magnesium binding; Mg binding
Parent terms: is a metal ion binding
